Decreased RV/TLC ratio
Homo sapiens, Human Phenotype Ontology gene annotations

An abnormally low ratio of residual volume (RV) to total lung capacity (TLC) on pulmonary function testing. RV is the amount of air remaining after maximal expiration and TLC is the total amount of air in the lungs at full inspiration. These volumes cannot be determined by spirometry, but can be measured by inert gas dilution, nitrogen washout, and body plethysmography.

Identifier: HP:0033773
Parent terms: is a Abnormal RV/TLC ratio

Genes with this phenotype in their diseases (1):
- EMD (emerin): dilated cardiomyopathy 3C (OMIM:301163, 1/1)
